GO term: cyclin K-CDK13 complex
Species: Mus musculus
Database: Gene Ontology annotations
Description: A protein complex consisting of cyclin Kand cyclin-dependent kinase 13 (CDK13). Cyclins are characterized by periodicity in protein abundance throughout the cell cycle. Cyclin-dependent kinases represent a family of serine/threonine protein kinases that become active upon binding to a cyclin regulatory partner.
Identifier: GO:0002945
Parent terms: is a cyclin-dependent protein kinase holoenzyme complex
Aspect: cellular component
Evidence codes: IEA electronic annotation; ISO sequence orthology

Genes annotated directly (2):
- Ccnk (cyclin K): part of, ISO
- Cdk13 (cyclin dependent kinase 13): part of, ISO; IEA
